Gene set: prkar2a
Organism: Homo sapiens
Source: Harmonizome dataset GeneRIF Biological Term Annotations
Set type: biological term
Association: gene-biological term associations from literature-supported statements describing functions of genes
Measurement: association by literature curation
protein kinase, cAMP-dependent, regulatory, type II, alpha. cAMP is a signaling molecule important for a variety of cellular functions. cAMP exerts its effects by activating the cAMP-dependent protein kinase, which transduces the signal through phosphorylation of different target proteins. The inactive kinase holoenzyme is a tetramer composed of two regulatory and two catalytic subunits. cAMP causes the dissociation of the inactive holoenzyme into a dimer of regulatory subunits bound to four cAMP and two free monomeric catalytic subunits. Four different regulatory subunits and three catalytic subunits have been identified in humans. The protein encoded by this gene is one of the regulatory subunits. This subunit can be phosphorylated by the activated catalytic subunit. It may interact with various A-kinase anchoring proteins and determine the subcellular localization of cAMP-dependent protein kinase. This subunit has been shown to regulate protein transport from endosomes to the Golgi apparatus and further to the endoplasmic reticulum (ER). [provided by RefSeq, Jul 2008] (NCBI Entrez Gene Database, 5576)

Genes (2):
- PRKAR1A (protein kinase cAMP-dependent type I regulatory subunit alpha)
- PRKAR2A (protein kinase cAMP-dependent type II regulatory subunit alpha)
